Organism: Mus musculus
Source: Enrichr library TargetScan microRNA 2017
Set type: predicted targets of a microRNA
Resource: http://www.targetscan.org/

Genes (528):
Abca1, Acer1, Acsl1, Adam12, Adamtsl4, Adat2, Adcy1, Adprh, Aff3, Afg3l2, Aicda, Aif1, Akap11, Akap13, Akna, Alg9, Alox5, Amotl1, Anapc16, Angel1, Ankrd13a, Anks1b, Ano3, Ap1ar, Apbb2,
Aph1a, Aplp2, Arfgap2, Arhgap11a, Arhgap26, Arhgap36, Arhgdia, Arhgef7, Ark2c, Arl4c, Arrdc4, Atad3a, Atp1a2, Atp2a1, Atp2b1, Atp6v1d, Atrx, B4galt3, B4galt6, Bach2, Bcl2l11, BCL2L2-PABPN1, Bcl9l, Begain, Bend3,
Bend4, Blcap, Bnip2, Bnip3, Brap, Bsn, C10ORF76, C11ORF45, C11ORF87, C16ORF70, C18ORF21, C19ORF47, C1ORF189, C1ORF52, C20ORF203, C2cd2, C6ORF89, C9ORF139, C9ORF47, Cables1, Cacna1e, Camk2b, Capn10, Cbx5, Ccar2,
Ccdc6, Ccnd2, Ccnt2, Ccnyl1, Ccpg1, Cd14, Cd300lg, Cdcp1, Cdhr5, Cdk14, Cdk6, Cdkn1c, Cds2, Cdsn, Cdt1, Cdx2, Cers5, Chchd3, Chrna4, Chsy1, Cish, Clasp2, Clybl, Cnih1, Cnksr2,
Cnot8, Col19a1, Crcp, Creb1, Creb5, Cry2, Csf1, Csmd2, Csnk1g1, Csrnp3, Ctdspl, Ctnnd2, Ctrl, Ctsf, Cxcl10, Cyb5b, Cyb5r3, CYP2B6, Cyth3, Dcaf8, Dcun1d2, Ddhd1, Ddx23, Dennd4a, Denr,
Dhrs1, Dlgap2, Dnajc27, Dolpp1, Dph5, Dpysl3, Dusp16, Dusp5, Dusp9, Dvl3, Dync2li1, Edf1, Eeig2, Efemp1, Egln2, Ell, Elmo2, Emb, Emx2, Enah, Ensa, Epha2, Ephb4, Espnl, Esrp2,
Ets1, Fabp5, Fam110b, Fam135b, Fam163a, Fam180a, Fam185a, Fam20b, Faxc, Fbxl2, Fen1, Fhip2a, Flt4, Fosb, Foxl1, Foxl2, Fscn1, Fzd4, Gabrb2, Galnt1, Gata5, Gch1, Gcn1, Gja4, Gldn,
Gli2, Gng5, Golga7, Golt1b, Got1, Gpatch2l, Gpr180, Gprc5b, Gsc, Gtf2e1, Habp2, Haus2, Havcr2, Hdac7, Helz, Hipk2, Hlcs, Hmg20a, Hnf4a, Hook3, Hoxa4, Hoxb8, Hoxd3, Hp1bp3, Hps3,
Hpse, Hr, Hrh3, Hs1bp3, Hsd11b2, Ica1l, Ifrd1, Igf1r, Igfbp5, Igsf5, Igsf9b, Il17rd, Il17re, Il19, Il1f10, Inpp5a, Iqsec2, Irf1, Irf4, Irgq, Itch, Jakmip3, Kcnab2, Kcnh1, Kcnj10,
Kcnmb4, Kcnn3, Kctd2, KIAA0930, Klf13, Kmt2a, Kmt2d, Kmt5a, Krt32, Krt4, Krt71, Krtap24-1, L2hgdh, Lamtor1, Lancl1, Lclat1, Lefty2, Leng8, Letmd1, Lhx4, Limd2, Tbx1, Lpp, Lrrc1, Lrrk2,
Lrtm2, Lsamp, Ltf, Luzp1, Lyrm9, Lyzl4, Lzic, Lztr1, Mab21l3, Mafb, Mamstr, Man2a2, Mapk8ip3, Mdfic, Mdga2, Men1, Mgll, Mical3, Mier2, Mms22l, Mrps35, Msto1, Mthfr, Mtmr12, Mtx1,
Mvb12b, Mxd4, Mybl2, Nab1, Nat8l, Nav2, Nck1, Ncoa3, Ndel1, Ndfip1, Ndrg4, Nedd4l, Neurl1b, Nfam1, Nipal4, Nkain1, Nnat, Nol9, Npnt, Nrgn, Ntrk3, Nuak1, Ogdh, Oxr1, Pabpn1,
Paip2, Pals1, Pank1, Parva, Pax6, Pax9, Pcsk6, Pde4d, Pde4dip, Pdgfb, Pdk3, Pex16, Pfkfb2, Pfkfb4, Pgap3, Pgrmc2, Phf20, Picalm, Piga, Pip4p2, Pip5k1c, Pitx3, Plcl1, Plekha7, Plekho2,
Plin1, Pmp2, Pogk, Poldip3, Polr3g, Pou2f2, Ppfibp2, Ppp1r12b, Prdm11, Prkce, Pkd2, Prr14l, Prrt1, Psd2, Psen1, Psmc6, Ptafr, Ptdss2, Ptgr3, Ptprf, Ptprs, Pxylp1, Rab11fip5, Rab22a, Rab3b,
Rab6b, Rabgef1, Rabl3, Ralgps2, Rap1gap2, Rap1gds1, Rasl10b, Raver1, Rbfox1, Rbm12, Rbms2, Rcor3, Relt, Rita1, Rnf19a, Rpl34, Rs1, Rsbn1, S100pbp, Scml2, Scrn1, Scrt2, Scube2, Sec14l2, Sema4f,
Sla, Septin3, Septin9, Sertm1, Setbp1, Setd7, Setx, Sez6l, Sf3b2, Sfxn5, Sgpl1, Shoc2, Siah3, Six1, Slc10a7, Slc15a2, Slc16a2, Slc17a6, Slc17a7, Slc18b1, Slc25a36, Slc2a10, Slc35b4, Slc35f5, Slc38a2,
Slc41a1, Slc7a2, Slc9a1, Slc9a3, Slu7, Smad4, Smad7, Smarcc2, Smoc2, Smox, Smurf1, Snrnp27, Snta1, Socs2, Sorcs2, Sort1, Sox11, Sp1, Spg7, Srgap3, Srrm4, Ssrp1, STAG3L4, Stk24, Stn1,
Stox1, Stradb, Supt7l, Surf4, Swap70, Synm, Syt2, Tac4, Tcf7l2, Tchp, Tcl1, Tdrd1, Tenm4, Tent4b, Tet1, Tet3, Tex261, Tgfb2, Tgfbr3, Tial1, Tk2, Tlx2, TMED7-TICAM2, Tmem106b, Tmem123,
Tmem132b, Tmem135, Tmem164, Tmem167, TMEM189-UBE2V1, Tmem19, Tmem248, Tmem37, Tmem63c, Tmem65, Tmod2, Tmprss11e, Tnfrsf8, Tnfsf13b, Tnks, Tnnt2, Tnrc6b, Tor3a, Tprg1, Trank1, Trio, Triqk, Trpa1, Trpm3, Tsc22d4,
Tspan33, Tspan9, Ttc17, Ttc7, Ttc9, Ttn, Tuba8, Txlna, Ube2d2a, Ube2i, Ube2v1, Ubr2, Unkl, Usb1, Usp32, Usp44, USP6, Vamp2, Vamp4, Vangl2, Vat1, Vcl, Vgf, Vps13c, Vps18,
Vps37b, Vrtn, Wdfy2, Wdr26, Wnt7a, Wnt7b, Wsb2, Wwtr1, Xpo4, Xpr1, Zbtb34, Zbtb7a, Zdhhc2, Zdhhc23, Zfp106, Zfp185, Zfp367, Zfp407, Zfp618, Zfp652, Zfp771, Zic1, Zkscan1, Znfx1, Znrf3,
Zpr1, Zxdc, Zzz3

Gene set: mmu-miR-714
